Organism: Homo sapiens
Source: Human Phenotype Ontology gene annotations
Further genes annotated only to more specific terms: 1112

Genes with this phenotype in their diseases (17):
- KRT5 (keratin 5): Dowling-Degos disease (ORPHA:79145, very rare); Autosomal dominant generalized epidermolysis bullosa simplex, severe form (ORPHA:79396, very frequent)
- POFUT1 (protein O-fucosyltransferase 1): Dowling-Degos disease (ORPHA:79145, very rare)
- ADAM17 (ADAM metallopeptidase domain 17): Neonatal erythroderma-autoinflammation-inflammatory bowel disease syndrome (ORPHA:294023, frequent)
- LMNA (lamin A/C): Hutchinson-Gilford progeria syndrome (ORPHA:740, very frequent)
- TSC1 (TSC complex subunit 1): Tuberous sclerosis complex (ORPHA:805, very frequent)
- IFNG (interferon gamma): Tuberous sclerosis complex (ORPHA:805, very frequent)
- COL7A1 (collagen type VII alpha 1 chain): Autosomal recessive generalized dystrophic epidermolysis bullosa, severe form (ORPHA:79408, frequent); Self-improving dystrophic epidermolysis bullosa (ORPHA:79411, very frequent)
- MMP1 (matrix metallopeptidase 1): Autosomal recessive generalized dystrophic epidermolysis bullosa, severe form (ORPHA:79408, frequent)
- GLMN (glomulin): Glomuvenous malformation (ORPHA:83454, occasional)
- PSENEN (presenilin enhancer, gamma-secretase subunit): Dowling-Degos disease (ORPHA:79145, very rare)
- ZMPSTE24 (zinc metallopeptidase STE24): Hutchinson-Gilford progeria syndrome (ORPHA:740, very frequent)
- POGLUT1 (protein O-glucosyltransferase 1): Dowling-Degos disease (ORPHA:79145, very rare)
- STAT3 (signal transducer and activator of transcription 3): Autosomal dominant hyper-IgE syndrome due to STAT3 deficiency (ORPHA:2314, very frequent)
- KRT14 (keratin 14): Autosomal dominant generalized epidermolysis bullosa simplex, severe form (ORPHA:79396, very frequent)
- TSC2 (TSC complex subunit 2): Tuberous sclerosis complex (ORPHA:805, very frequent)
- SLC39A4 (solute carrier family 39 member 4): Acrodermatitis enteropathica (ORPHA:37, very frequent)
- LBR (lamin B receptor): Reynolds syndrome (ORPHA:779, very frequent)

Phenotype: Generalized abnormality of skin
An abnormality of the skin that is not localized to any one particular region.
Identifier: HP:0011354
Synonyms: Generalised abnormality of skin
Parent terms: is a Abnormal skin morphology
Child terms with annotated genes: Ectodermal dysplasia (27); Cutaneous photosensitivity (124); Abnormality of subcutaneous fat tissue (64); Dermatological manifestations of systemic disorders (361); Fragile skin (40); Poor wound healing (53); Generalized papillary lesions (1); Prematurely aged appearance (187); Subcutaneous calcification (4); Vascular skin abnormality (610); Flushing (52)
